# regulation of mitochondrial outer membrane permeabilization involved in apoptotic signaling pathway

Organism: Sus scrofa
Source: Gene Ontology annotations
Aspect: biological process
Evidence codes: IEA electronic annotation

Any process that modulates the frequency, rate or extent of mitochondrial outer membrane permeabilization involved in apoptotic signaling pathway.

Genes annotated directly (2):
- TMEM102 (transmembrane protein 102): involved in, IEA
- MUL1 (mitochondrial E3 ubiquitin protein ligase 1): involved in, IEA

Further genes annotated to more specific terms (9):
BOK CKMT1A GSK3A HIP1R LRRK2 MPV17L SLC25A5 SLC35F6 TMEM14A

Identifier: GO:1901028
Synonyms: regulation of MOMP
Parent terms: is a regulation of mitochondrion organization; is a regulation of mitochondrial membrane permeability; is a regulation of transport
Regulates: regulates mitochondrial outer membrane permeabilization
Child terms with annotated genes: negative regulation of mitochondrial outer membrane permeabilization involved in apoptotic signaling pathway (6); positive regulation of mitochondrial outer membrane permeabilization involved in apoptotic signaling pathway (4)
